# facial paralysis

Organism: Mus musculus
Source: Rat Genome Database disease ontology annotations
Evidence codes: IEP expression pattern; ISO sequence orthology

Severe or complete loss of facial muscle motor function. This condition may result from central or peripheral lesions. Damage to CNS motor pathways from the cerebral cortex to the facial nuclei in the pons leads to facial weakness that generally spares the forehead muscles. FACIAL NERVE DISEASES generally results in generalized hemifacial weakness. NEUROMUSCULAR JUNCTION DISEASES and MUSCULAR DISEASES may also cause facial paralysis or paresis.

Genes annotated directly (13):
- Adss1 (adenylosuccinate synthase 1): ISO from ClinVar PMID:25741868
- Afg2b (AFG2 AAA ATPase homolog B): ISO from ClinVar PMID:25741868
- Atp13a2 (ATPase type 13A2): ISO from ClinVar PMID:25741868
- Chd7 (chromodomain helicase DNA binding protein 7): ISO from ClinVar PMID:16763960
- Grin2a (glutamate receptor, ionotropic, NMDA2A (epsilon 1)): ISO from ClinVar PMID:25741868
- Itpr1 (inositol 1,4,5-trisphosphate receptor 1): ISO from ClinVar PMID:12824425
- Mmachc (methylmalonic aciduria cblC type, with homocystinuria): ISO from ClinVar PMID:19370762
- Mmp9 (matrix metallopeptidase 9): IEP PMID:23817985
- Nono (non-POU-domain-containing, octamer binding protein): ISO from ClinVar PMID:25741868
- Phip (pleckstrin homology domain interacting protein): ISO from ClinVar PMID:25741868
- Pomc (pro-opiomelanocortin-alpha): ISO from CTD PMID:4327920
- Sptbn4 (spectrin beta, non-erythrocytic 4): ISO from ClinVar PMID:28540413
- Wdr45 (WD repeat domain 45): ISO from ClinVar PMID:23176820

Further genes annotated to more specific terms (4):
- Eya1 (EYA transcriptional coactivator and phosphatase 1)
- Hoxb1 (homeobox B1)
- Ppia (peptidylprolyl isomerase A)
- Tubb6 (tubulin, beta 6 class V)

Identifier: DOID:13934
Synonyms: central facial paralyses; Central Facial Paralysis; facial palsies; Facial Palsy; Facial Paralyses, Peripheral; Facial Paresis
Parent terms: is a facial nerve disease; is a Paralysis
Child terms with annotated genes: congenital facial palsy with ptosis and velopharyngeal dysfunction (1); Bell's palsy (1); Hereditary Congenital Facial Paresis (1); Cayler Cardiofacial Syndrome (1)
